Organism: Mus musculus
Source: Alliance of Genome Resources curated wild-type expression
Aspect: anatomical structure

Genes expressed here (1):
- Nefm (neurofilament, medium polypeptide): (TS23, immunohistochemistry) PMID:10887087

Structure: tail segmental spinal nerve
Identifier: EMAPA:25149
Parent terms: is a segmental spinal nerve; part of tail nerve
